Organism: Gallus gallus
Source: miEAA, miRBase Seed family mature

microRNAs (1):
- gga-miR-7445-5p

microRNA set: AAGUUAA
